Organism: Homo sapiens
Source: Harmonizome dataset ENCODE Transcription Factor Binding Site Profiles
Set type: transcription factor binding site profile
Association: gene-transcription factor binding site profile associations by binding of transcription factor near transcription start site of gene in cell line
Measurement: transcription factor DNA-binding by ChIP-seq

Genes (1444):
PDLIM7, DCAF10, EIF2S3, SFR1, RAB42, APOLD1, LOC100129361, RPL13, PRH1-PRR4, ARF4, PRKAR1B, SNHG5, NUDT13, TJP1, SNORD83B, MIR3918, TRAF7, POLR3B, MIR4505, RABEPK, TNNC1, ANXA2, C1RL-AS1, ITPRIP, SNORD48,
SLC38A8, LINC00254, MIDN, TLN1, DMBX1, LSM14A, APPL1, WRN, DNAAF5, TUBB4B, KMT2C, AQP8, PTPN4, ANXA4, GADD45B, CCNP, RPL9, BCAP29, FOXO4, TEX14, SLC2A4RG, CTCF, CPXM1, LOC647323, TNFRSF1A,
RAB9A, KRAS, CMAS, SLC6A19, H2AC21, H4C11, BROX, TPTEP1, RAD23A, ARCN1, TXN2, LINC00239, HVCN1, TRIM6, MTF2, RAD23B, MEPCE, LYL1, CFL1, SNORA3A, HSPA1L, H1-0, NFKBIA, KLHL12, HCFC1R1,
RCHY1, TRIM25, H3P6, ENO1, TICRR, PTPRCAP, MRPS31, LRP10, TARS1, LSM11, BUD13, NBR2, CUL3, FCRLA, CAPZB, PKDCC, TTC32, GABPB2, LRRC41, MTMR9, SNORA48, SNORD35A, ID1, PARN, TOB1,
KIRREL2, AUP1, USP3, HTR5A, UBAC2-AS1, PSMB4, WTAP, ZFP69B, CAPZA1, CCDC85B, LOC100507194, IPMK, CDCA7, SMARCA2, SLC9B1, LOC644961, CCDC138, MIR150, RAD17, H2AZ2, FSCN1, SNHG32, CCM2, ACTN1, VHL,
MAGOHB, KLF6, ZNF669, MATCAP2, CEP63, EIF4EBP2, ITFG1, GSTA4, APIP, JADE1, MYO18B, KLLN, ADAMTS3, MAD2L1BP, MTFR2, ZBTB44, MLLT11, POU2F3, SLC25A28, RPL13AP5, MARCKSL1, SLC35A2, ZBTB45, RPS26, INHA,
SMIM19, ACTR3, NSUN6, ANPEP, RHOT1, AMDHD2, PCED1B, TUBB1, H2AC12, CDKN2AIP, H4C2, DYSF, DIAPH3, BCL2L2, CCNG2, RSRP1, ARL4A, GPBP1L1, UBR4, FPR3, TGS1, SNORD31, ZCCHC3, ANG, CYTH1,
HPD, LOC643201, DUSP1, RHOBTB3, CRLF3, HNMT, NOP58, LIAS, CAB39, TXNIP, PDCD7, PKM, RDX, NABP1, VIRMA, TAF9, CRAMP1, WDTC1, OSR2, NFE2L2, RAD51C, RCC1, NDRG1, WNK4, RNU11,
RPL32P3, UBE2F-SCLY, SH2B3, MIF, AFF1, HMBS, SPI1, MIR1260B, ASF1A, HNRNPA2B1, CPSF6, HEMGN, TNNI3, MIR4466, MIR1234, TMEM222, TMEM168, SPMIP8, MTO1, PMS2P1, UBAC2, PPIL3, SIL1, ZNF451, RNF217,
WDR1, SNX21, MIR4530, AP1M1, C19orf48P, CLN8, ACTG1, LOC256880, H2BC12, ZNF276, ABT1, ZNF384, KLF1, UBE2F, SNHG3, SNORD81, DAGLB, AURKA, FBXO32, STAT6, SMIM14, TMEM129, TNFRSF12A, GATA6, ATP5PF,
FECH, H2BC21, TMEM183A, CD69, TMEM259, SNORD47, H2AC11, PRKAB1, PABPC4, HPGDS, SAMD4A, C6orf62, PIKFYVE, ZBED11, HJURP, ADH5, PRSS16, ABLIM2, CALM2, HMGB1, ZMPSTE24, MIR4792, MAPK14, MPG, RPL23,
RPS20, MIR3648-1, ZNF160, PCCB, MANBAL, PHLDB1, CUL2, STRN3, H4C1, CLIC2, MIR4706, SNX3, C11orf21, H3C1, TMSB4X, BTBD1, PHKB, CHMP1B, TREML2, CXCL2, ATP1B3, H2AC17, SLC7A11, THAP6, CBX4,
COA6, ABCA7, MARF1, CLPB, ATM, PPP4C, USP9X, H2AC18, MIR3662, DHRSX, BHLHE40, H2AC4, THOC6, C4orf46, C11orf24, PHB2, ATXN1L, RPS6KC1, H2BC7, NDUFB10, GMCL1, PDS5A, GARS1, ZNF254, BRIX1,
H2AC15, CLDN12, HDLBP, TOMM34, RABEP2, PPARD, ZBTB7B, RAC2, ARGFXP2, NUFIP2, BTG1, COX7A2L, BMS1, DDIT4, LOC100507053, IFT122, FNBP1L, SPINK4, SMAD5-AS1, ZNFX1, TMX4, LPCAT3, H1-3, BRD10, LOC641746,
MAP3K8, USPL1, MYL12A, ALG13, PLEKHG6, RGL3, SNORA64, PRPSAP1, SNORD34, ARID1B, IGFLR1, S100Z, HDHD2, AXL, TRIM8, PFN1, KATNA1, H2BC11, SNORA70, IDH1, H3C4, PFKFB4, PAIP1, PTMS, FBXO31,
FAM8A1, USP12, C5orf34, AKR1C1, SNORD22, SMARCAD1, H3C10, SRSF2, SYCN, LOC100270746, LOC100630918, MIR17, PCBP1-AS1, FAM162B, MMP19, SLTM, SLC71A1, CUL4A, MORC3, PGC, FTL, MIR202, BCL6, MIR548H2, EEF1AKMT1,
CFLAR, HTRA2, CAT, H4C8, FNDC3B, FOXO3, ADAR, ADNP, UROD, IQGAP2, CENPH, TMEM248, DMTF1, TIGD2, KLHL6, NIF3L1, RPS27, SNORA10, WDR44, CXXC1P1, MFSD2B, TUT4, MUS81, DNMT3B, H3C2,
UBE2I, ADGRF3, ZNF526, YIF1B, LYZL6, H2BC5, POLM, SMAD5, ELAC1, ORC1, ZCWPW1, CLCN5, DNAJB4, H4C9, ATP5MC2, RMDN1, TMEM183BP, ING4, CETN3, G3BP2, DKC1, VPS28, CDC42SE1, LINC00339, PDHX,
SNORD2, ADAT1, IFT140, H2BC1, ORAI3, ALG3, ARHGEF12, PLTP, BMPR1A, QSER1, CHM, H1-10, KIF21A, MIR484, RSL24D1, CDK2, USP22, ZNF253, HNRNPU, ASH1L, LIN9, SLC45A3, HYI, DDX17, NUP35,
POLR2G, ARHGAP4, ZFP36L2, LINC01011, OR1I1, SNAI3, WDR74, KRT77, RPL36A-HNRNPH2, ARNT, NUP98, RASGRP3, SLC39A3, MDP1, ASH2L, ATP2A2, CLGN, MIR215, H2BC20P, ARL4D, HNRNPH1, PPP1R16B, GLG1, CEBPE, STARD4,
CNOT7, RAB21, IRS2, YJU2, SPRR2B, SLC38A2, GCSAML, KLHL24, SETD1B, ETFA, PSMB1, MBD4, RPL18, NIPSNAP3A, SAMD1, KEL, LIG3, RPL36, CISD1, DHRS11, TDRG1, CCNC, ABCF3, MIR17HG, SPRY4,
MFSD11, C10orf71, ZFAS1, H2BC4, ZNF641, DDX6, SLC20A2, PPP3R1, GADD45G, H2AZ1, POLG2, NCOA3, WWC2, MYO1C, ZFP36L1, FAM117A, BRCA1, MIR18A, ZKSCAN2, RPLP1, ST6GALNAC4, PNP, SLC35D1, ZNF766, RNASE4,
CDC37L1, KCTD15, SNORA21, NDUFB9, YARS1, MIR4472-2, LEPROTL1, PCBP1, H2AC25, CTNNB1, CHCHD2, SPMIP6, OR51T1, UTP25, CRYZ, CCDC9, RAD1, SUV39H1, ZNF202, LYRM1, ELOF1, SH3BP5, MIR3190, SYNCRIP, C5AR2,
LARS2, CCNA2, ZBTB4, DCUN1D3, EIF1B, PGAP2, RHBDD1, SLC38A1, SREK1, DRC8, MIR1205, HMGN2, TRDMT1, NT5M, ZBTB11, CCNL1, MIR3175, SFXN5, SOHLH2, PROSER2, ATG4D, ZNF706, NFYA, SDE2, DDX5,
ARRDC3, OLMALINC, GGNBP2, PTGR3, AKAP8, SLC2A3, H4C4, RFWD3, CIRBP-AS1, MRPL39, TRMU, ZSCAN31, RPPH1, MIR1207, BKGD, MIR636, PRXL2B, TMEM267, TOB2P1, ADRM1, DAAM1, SLC30A1, MAEL, WDR25, H2BC13,
GART, CSTF1, CTDSP1, SAMSN1, BSG, TACC3, RBM4, SPHK2, RILP, RPLP0, GBE1, TIMM10, PCGF5, IER5, MTRF1L, GEMIN8, CFLAR-AS1, MIR3143, KRCC1, SCRIB, DUSP21, FKBPL, CMTM6, CANX, ABCF2,
YPEL4, EIF3J, NDUFAF1, BST2, ANAPC13, CTCFL, PRPF38A, TOR1AIP2, SLC10A4, PCBP2, LINC02897, PCF11, PTENP1, RPS6, MSH4, GRIPAP1, POLR2A, SHISA7, CELF3, UIMC1, FAM168B, DDAH2, COTL1, MIR4257, CIRBP,
INTS6L, IL18RAP, DBI, ETV6, HMGB2, PEX16, BCAT1, SPTA1, CRIP1, TSPOAP1, TBP, BCL2L13, EIF4G2, LOC100128164, ZNF718, MYH10, ESCO1, RPL24, APOBEC3C, MIR4766, ECE2, MAP4, PRDX4, LOC153684, GNB3,
ACSM4, HLTF, ETFDH, MIR663A, MIB1, SNORD12C, ABCD3, UBASH3A, H4C3, MYL6, CKS2, FKBP8, EZH1, ICAM5, MIR4665, GTF2A1, SNORD60, OR52A5, SUGP2, SGIP1, NT5C2, MYLIP, GSTO1, HOXB9, NPAT,
PITHD1, SP3, ADGRD1, MIR4690, BEST1, RPS23, STARD10, EPB42, ZC3H6, USP45, SNORD54, DMXL2, CAST, EFCAB14, ADD1, RCOR3, CPOX, CMKLR1, SLC1A5, ST7L, TGOLN2, SIN3A, IRF2BP1, PTEN, POGK,
VPS37A, TTI2, LINC01547, UBE2Q1, MIR3191, DDX59, ZNF616, TRNAU1AP, MIR194-1, USP25, LOC100289511, ABCB8, SNHG15, CAPN1, FCHSD2, TMEM69, TATDN1, GIN1, CEP68, PKD1L2, ZNF425, GPR153, CEP85L, TMA16, KDM7A,
MAP1LC3B, ABCB10, NSL1, INTS6, GGA1, FAM227B, ATF4, LOC100506844, H2AC8, TFPI, KHNYN, NFATC2, SEC62, GDF2, S100PBP, ZC3H8, HNRNPAB, EPHB4, ZC3H12A, TSPAN18, SULT2B1, PYCR1, LRIF1, KCNRG, RNU12,
TSFM, EIF4A1, WIZ, TMEM68, AMZ2P1, UGP2, NDUFS4, LOC100289230, ATP2C1, MAML2, SCARNA27, H3-3B, DCTN5, CDC42EP1, SNORD50B, ESYT1, CA1, CASP10, TPK1, SELENOH, KMT2A, TMEM144, RDH11, PRR13, STAT5B,
INTS14, SPRED1, ZBTB7A, RALGAPA2, FEM1B, EIF2S2, PTPN12, SREBF2, SLC40A1, FBL, GMEB2, LOC100505795, PPOX, MAPKAPK3, TCF3, LIMS1, ABI1, GRWD1, OARD1, KLF10, MYC, AGO1, PCID2, FAM124B, B4GALT1,
PARP4, DHPS, JUNB, SLC30A6, CD59, SPECC1, ADARB1, ARMC6, SPAG17, KRT10-AS1, DCP1A, ANP32B, RNF114, MIR1470, LCOR, ZNF595, H2AC7, GK5, CCNG1, TBX19, HSPB2, PHIP, KNL1, LIPC, SON,
REEP6, RAD21L1, JPX, SNORD68, CBS, MIR3193, AMD1, TOPORS, PILRB, SCN9A, YIPF1, ANKRD13D, GULP1, CREB3, CISH, TRIM58, ACVRL1, MIR4515, PACRGL, CFAP97, UBXN10, SLC9A1, UBAP1, DPY19L4, MAT2A,
ZNF79, LOC100507346, UTS2B, PLAAT5, MED28, RAB7A, CBFB, RPS3A, PTPN1, MIR4280, LDLR, RTL8C, HDAC5, COX20, DGUOK, NISCH, ACAP3, LIN37, SRSF1, H2AC14, PPP3CC, NCOA7, C5orf24, TSPAN17, TIMM13,
DNAJB2, NELFCD, MIR21, JUN, TMC8, RC3H2, AARS1, MIR4441, VPS45, NDUFS7, FERMT3, ITGA2B, SLC18B1, ABCC5, NEMF, FUS, EZR, PJA2, CTSH, UBA5, LOC93622, TRMT10B, TNFSF12-TNFSF13, OPHN1, ART4,
SNORD30, UQCRH, MRPL46, MRPL1, DNAJC27, HAUS4, KRTAP10-6, RGL2, COA5, PCSK4, HDAC6, ATXN2L, ADIPOR1, C11orf71, VWA5A, DNAJA2, SACK1A, PPP1R15A, MYO18A, OAZ1, H3-3A, MKRN3, PDRG1, DNAJC27-AS1, LINC00273,
HEPH, BLVRB, H2AC1, ETF1, H3C12, CASS4, RPL36A, EMG1, HNRNPUL1, SCFD1, SCARNA2, RPL10, LZTFL1, PIGG, SRSF7, HACD1, SNORA67, ZNF428, NSD3, PSMG1, H2BC26, MAPK1, DAP, CBX8, SLC39A8,
CAMK2G, HDAC11, ZNF781, PER1, PARP2, TRIB3, RNU4ATAC, MAP1LC3B2, ZNF721, ZBTB1, SUGT1, MIR626, NDFIP1, CHD2, HSD17B11, PABIR3, PALB2, LOC727710, EGLN3, STX18, ZNF697, MIR4256, SNORA84, HSPA5, OBSL1,
LOC374443, SSBP3, TBC1D13, SRSF5, ITGB5, GRB10, TRIB1, NDEL1, CDK17, SLC25A37, TPRG1L, SRSF3, AMFR, MRM1, SPTBN4, RASGEF1C, FBXO22, GNG5, CYP3A5, MOB1B, NOXA1, GAB3, LONRF3, BLCAP, TUT1,
DTWD1, XRN1, F11R, NDUFA10, GOT1, GPR85, SYF2, CIB1, PPP1CC, MTHFD1L, H2BC15, PURG, TMEM9, XBP1, SECISBP2, COIL, NOL11, SOS1, CCT6A3P, AQP10, MYLK4, ZNF613, LONRF1, MIR3664, MIR19A,
ALKBH8, TAX1BP1, LOC100506746, STAU2, RPL13A, CITED4, ERI1, ASCC3, BLTP3A, BLOC1S6, OR51B5, CBFA2T3, TNFSF9, USP15, SLC29A2, SLX9, THEM4, ABHD5, MAJIN, FOS, KBTBD2, PSMD9, H2AC20, LOC100507217, HERPUD2,
CALN1, ATL2, H2AC6, SLC45A4, PAPSS2, PRIM1, YWHAZ, BTN1A1, ZNF778, LRIG2, FGFRL1, H2BC14, KCNK1, MIR141, RFX1, EPDR1, RPRD2, ARPC5L, E2F2, ZNF414, VAMP5, TNFSF12, ACTB, ZBED1, THG1L,
SPEN, SSR4P1, RHAG, MED13L, SUPT4H1, NDE1, SNORA52, PUSL1, RAB2A, TSGA10, ZNF787, H1-2, TUBA1B, GABPA, PDZD8, SRP72, ZNF44, RBM39, AP4S1, SFPQ, LRR1, H2AC13, KDM3A, ITM2A, MIR200C,
TIPE1, TYW3, TMPPE, C2orf66, ASIC4, PPBPP2, ISG20, TIGAR, TCP11L2, RCOR1, ZNF480, DCUN1D5, TFRC, CD33, TFR2, SERTAD2, ELOVL6, AZIN1, OR52A1, NRIP1, ETV1, TSSK3, UBC, TGFB1, WWC2-AS2,
EEF2, HIBADH, SEPTIN2, OGT, PDE4C, LRTM1, POLDIP3, CALM1, PLXNB3, STEAP3, MIR3687-1, EPOR, HINT1, ZBTB25, H2AC19, RFX2, SUMF2, TP53BP2, PMEL, RRBP1, ZFAND6, MIR4469, MIR3649, FNBP4, LATS1,
SPMIP3, H1-5, GTPBP10, OGDH, PCIF1, UFL1, HECTD3, SSX2IP, SYNRG, PFKFB1, PCNT, CSKMT, RRAGA, RESF1, UBB, RIC1, OSBPL3, HBBP1, HERC1, MAZ, LY6S-AS1, GUSBP5, ATP1B2, C4orf33, H4C12,
RUBCN, HIPK3, BAMBI, SETBP1, EID1, TNFRSF1B, INTS5, LIPT1, PIK3CA, LMBR1L, TATDN3, SELENOI, CBX3, ZNF850, COQ5, TNFAIP3, TMBIM4, CRYAB, SLC4A1, AFF4, SNORA33, NENF, NFIL3, WARS1, TUBB6,
PALMD, AIDA, EIF4A2, TCN1, RBM7, MIR4647, NFX1, GP6, BAG2, H1-10-AS1, HSPB2-C11orf52, CD68, GADD45A, MIR3651, KIF5B, KLF3, FTH1, LMNB1, G6PC3, DDIT3, DAB2, MS4A3, SACK1E, NCAPH2, EHF,
SLEAR, TLE2, KMT2E, ACVR1, RBM38, HDAC4, E2F3, SAV1, RFT1, FABP5P3, NAPEPLD, MCL1, IARS1, TAF1D, SPDEF, MIR4707, WEE1, TMED5, MRPS15, LILRA2, CEL, ABCB6, SSH1, SNRPG, GDE1,
SNORD12B, C1RL, SPEN-AS1, CCDC50, OAT, ENO1-AS1, USP6NL, NR4A2, DDRGK1, LIN7C, LTBR, PRKAG1, PNN, ZBTB42, EXD3, TNFRSF19, EIF1, TSPAN32, ZMAT2, TRIM34, MRPS11, EEF1A1, ZNF792, PRP4K, CEBPB,
RNF138, ZNF398, SPOCK2, VPS9D1, IGDCC4, PKHD1L1, SLC25A51, UBN2, RUSF1, KDM6A, SH2B2, CREBBP, CSTF3, HHEX, NUSAP1, SCLT1, RPL27A, CCDC18, CYP26A1, IFRD2, SPRED2, EIF3A, TUBA1C, TSHZ1, ETNK1,
CPQ, ZNF770, CCND2, HMGA1, TNFAIP8, H2AC16, TMEM273, CHMP2A, SPRR2A, MALAT1, TRIM6-TRIM34, SIPA1, TOB2, PLSCR2, CCRL2, ARRDC2, POC1A, ZSCAN26, MIDEAS, EHBP1L1, CDK6, FANCD2OS, VAPB, SNORA57, IRF2,
GDPGP1, CHPT1, BTG2, TSEN15, TYK2, H2BC17, WSB2, BFAR, TPT1, TMEM64, H2BC8, BCL2L2-PABPN1, MIR4729, SPATA2, MIR142, SNORD50A, POU3F2, EFHC2, ZNHIT2, SMAD6, CEP95, TUBB2A, RELL1, ZNF367, C12orf57,
HAPSTR1, LMF2, FBXO11, IL6R, NADK, STMP1, SMIM20, NEMP2, LARP4, RPL26, MELTF, SFT2D2, HMX3, SLC14A1, ANKRD40, EGFL7, C17orf75, PURB, LSR, ARL15, UNC50, RNF149, TRAPPC6B, HNRNPF, RFX3,
MRPS30, CBLN3, GLB1, ADTRP, CDC7, FBXO7, H4C5, IPCEF1, ZNF221, ZNF688, DRAM1, BDNF-AS, C2orf76, ANLN, C21orf58, TBC1D14, CA8, BRAF, MIR648

Gene list: CEBPD_K562_hg19_2
